microRNA set: RAP1GAP2
Species: Homo sapiens
Database: miEAA, NPInter mature

microRNAs (9):
- hsa-miR-1271-3p
- hsa-miR-149-3p
- hsa-miR-181b-3p
- hsa-miR-182-3p
- hsa-miR-196b-3p
- hsa-miR-219a-5p
- hsa-miR-4500
- hsa-miR-652-3p
- hsa-miR-96-5p
